infantile-onset generalized dyskinesia with orofacial involvement
Homo sapiens, GenCC gene-disease validity submissions

Identifier: MONDO:0044637

Genes (1):
- PDE10A (phosphodiesterase 10A): strong (autosomal recessive, Labcorp Genetics (formerly Invitae)) PMID:27058446; strong (autosomal dominant, PanelApp Australia) PMID:27058446 PMID:27058447; supportive (autosomal recessive, Orphanet) PMID:27058446
